Organism: Sus scrofa
Source: miEAA, miRBase Seed family mature

microRNAs (1):
ssc-miR-210

microRNA set: UGUGCGU
